# Isovaleric Acidemia

Organism: Rattus norvegicus
Source: PathWhiz, Enrichment Map gene sets
Note: members projected from human orthologs

Genes (26):
- Bckdha (branched chain keto acid dehydrogenase E1 subunit alpha)
- Hibadh (3-hydroxyisobutyrate dehydrogenase)
- Acat1 (acetyl-CoA acetyltransferase 1)
- Hsd17b10 (hydroxysteroid (17-beta) dehydrogenase 10)
- Abat (4-aminobutyrate aminotransferase)
- Aldh2 (aldehyde dehydrogenase 2 family member)
- Acadm (acyl-CoA dehydrogenase medium chain)
- Hibch (3-hydroxyisobutyryl-CoA hydrolase)
- Bckdhb (branched chain keto acid dehydrogenase E1 subunit beta)
- Ivd (isovaleryl-CoA dehydrogenase)
- Aox1 (aldehyde oxidase 1)
- Dbt (dihydrolipoamide branched chain transacylase E2)
- Dld (dihydrolipoamide dehydrogenase)
- Pccb (propionyl-CoA carboxylase subunit beta)
- Hmgcs2 (3-hydroxy-3-methylglutaryl-CoA synthase 2)
- Hmgcl (3-hydroxy-3-methylglutaryl-CoA lyase)
- Oxct1 (3-oxoacid CoA transferase 1)
- Acaa2 (acetyl-CoA acyltransferase 2)
- Bcat1 (branched chain amino acid transaminase 1)
- Acadsb (acyl-CoA dehydrogenase, short/branched chain)
- Echs1 (enoyl-CoA hydratase, short chain 1)
- Aldh6a1 (aldehyde dehydrogenase 6 family, member A1)
- Acads (acyl-CoA dehydrogenase short chain)
- Mccc1 (methylcrotonyl-CoA carboxylase subunit 1)
- Auh (AU RNA binding methylglutaconyl-CoA hydratase)
- Mccc2 (methylcrotonyl-CoA carboxylase subunit 2)

Identifier: PW000500
